stress resistance: decreased (part 2 of 3)
Saccharomyces cerevisiae S288C, Saccharomyces Genome Database phenotype annotations

The level of resistance to stress conditions.

Child terms with annotated genes: stress resistance: decreased (zinc dichloride) (432); stress resistance: decreased (zinc(2+)) (3); stress resistance: decreased (ethanol) (3); stress resistance: decreased (acetic acid) (5); stress resistance: decreased (copper(II) sulfate) (2)
Further genes annotated only to more specific terms: 389

Genes whose perturbation gives this phenotype, continued:
- MAK31: null, systematic mutation set, visible light (400-700nm), sensitive to visible light induced stress; high confidence PMID:33198745
- MAK32: null, systematic mutation set, visible light (400-700nm), sensitive to visible light induced stress; high confidence PMID:33198745
- MAL33 (transcription factor MAL33): null, systematic mutation set, visible light (400-700nm), sensitive to visible light induced stress; high confidence PMID:33198745
- MCH5: null, systematic mutation set, visible light (400-700nm), sensitive to visible light induced stress; medium confidence PMID:33198745
- MCM16: null, systematic mutation set, visible light (400-700nm), sensitive to visible light induced stress; medium confidence PMID:33198745
- MCR1: null, systematic mutation set, visible light (400-700nm), sensitive to visible light induced stress; medium confidence PMID:33198745
- MDM20 (Mdm20p): null, systematic mutation set, visible light (400-700nm), sensitive to visible light induced stress; medium confidence PMID:33198745
- MDM31: null, systematic mutation set, visible light (400-700nm), sensitive to visible light induced stress; medium confidence PMID:33198745
- MEI5: null, systematic mutation set, visible light (400-700nm), sensitive to visible light induced stress; high confidence PMID:33198745
- MET31: null, systematic mutation set, visible light (400-700nm), sensitive to visible light induced stress; medium confidence PMID:33198745
- MGA2: null, systematic mutation set, visible light (400-700nm), sensitive to visible light induced stress; medium confidence PMID:33198745
- MGR1: null, systematic mutation set, visible light (400-700nm), sensitive to visible light induced stress; medium confidence PMID:33198745
- MID1: null, systematic mutation set, visible light (400-700nm), sensitive to visible light induced stress; medium confidence PMID:33198745
- MKK1: null, systematic mutation set, visible light (400-700nm), sensitive to visible light induced stress; high confidence PMID:33198745
- MMM1: null, systematic mutation set, visible light (400-700nm), sensitive to visible light induced stress; high confidence PMID:33198745
- MMS4: null, systematic mutation set, visible light (400-700nm), sensitive to visible light induced stress; high confidence PMID:33198745
- MNN4: null, systematic mutation set, visible light (400-700nm), sensitive to visible light induced stress; high confidence PMID:33198745
- MNN9: null, systematic mutation set, visible light (400-700nm), sensitive to visible light induced stress; medium confidence PMID:33198745
- MNT3: null, systematic mutation set, visible light (400-700nm), sensitive to visible light induced stress; high confidence PMID:33198745
- MRC1: null, systematic mutation set, visible light (400-700nm), sensitive to visible light induced stress; high confidence PMID:33198745
- MRN1: null, systematic mutation set, visible light (400-700nm), sensitive to visible light induced stress; high confidence PMID:33198745
- MRPL3: null, systematic mutation set, visible light (400-700nm), sensitive to visible light induced stress; medium confidence PMID:33198745
- MRPL49: null, systematic mutation set, visible light (400-700nm), sensitive to visible light induced stress; medium confidence PMID:33198745
- MRS2 (Mrs2p): null, systematic mutation set, visible light (400-700nm), sensitive to visible light induced stress; medium confidence PMID:33198745
- MRS3: null, homozygous diploid, visible light (400-700nm), validated most sensitive to visible light induced stress PMID:33198745; null, systematic mutation set, visible light (400-700nm), sensitive to visible light induced stress; high confidence PMID:33198745
- MRT4: null, systematic mutation set, visible light (400-700nm), sensitive to visible light induced stress; high confidence PMID:33198745
- MSN4: null, systematic mutation set, visible light (400-700nm), sensitive to visible light induced stress; medium confidence PMID:33198745
- MTQ2: null, systematic mutation set, visible light (400-700nm), sensitive to visible light induced stress; medium confidence PMID:33198745
- MUM2: null, systematic mutation set, visible light (400-700nm), sensitive to visible light induced stress; high confidence PMID:33198745
- MUP1: null, systematic mutation set, visible light (400-700nm), sensitive to visible light induced stress; medium confidence PMID:33198745
- MXR2: null, systematic mutation set, visible light (400-700nm), sensitive to visible light induced stress; high confidence PMID:33198745
- NKP2: null, systematic mutation set, visible light (400-700nm), sensitive to visible light induced stress; high confidence PMID:33198745
- NMD2: null, systematic mutation set, visible light (400-700nm), sensitive to visible light induced stress; medium confidence PMID:33198745
- NMD4: null, systematic mutation set, visible light (400-700nm), sensitive to visible light induced stress; medium confidence PMID:33198745
- NPL6: null, systematic mutation set, visible light (400-700nm), sensitive to visible light induced stress; medium confidence PMID:33198745
- NPR1 (serine/threonine protein kinase NPR1): null, systematic mutation set, visible light (400-700nm), sensitive to visible light induced stress; medium confidence PMID:33198745
- NPR2 (nitrogen permease regulating protein NPR2): null, systematic mutation set, visible light (400-700nm), sensitive to visible light induced stress; medium confidence PMID:33198745
- NPR3: null, systematic mutation set, visible light (400-700nm), sensitive to visible light induced stress; high confidence PMID:33198745
- NPT1: null, systematic mutation set, visible light (400-700nm), sensitive to visible light induced stress; high confidence PMID:33198745
- NRS1: null, systematic mutation set, visible light (400-700nm), sensitive to visible light induced stress; medium confidence PMID:33198745
- NSR1: null, homozygous diploid, visible light (400-700nm), validated most sensitive to visible light induced stress PMID:33198745; null, systematic mutation set, visible light (400-700nm), sensitive to visible light induced stress; medium confidence PMID:33198745
- NTH1: null, systematic mutation set, visible light (400-700nm), sensitive to visible light induced stress; medium confidence PMID:33198745
- NUP100: null, systematic mutation set, visible light (400-700nm), sensitive to visible light induced stress; high confidence PMID:33198745
- NUP133: null, systematic mutation set, visible light (400-700nm), sensitive to visible light induced stress; high confidence PMID:33198745
- NUP170: null, systematic mutation set, visible light (400-700nm), sensitive to visible light induced stress; high confidence PMID:33198745
- OAF1: null, systematic mutation set, visible light (400-700nm), sensitive to visible light induced stress; high confidence PMID:33198745
- OAF3: null, systematic mutation set, visible light (400-700nm), sensitive to visible light induced stress; high confidence PMID:33198745
- ODC2: null, homozygous diploid, visible light (400-700nm), validated most sensitive to visible light induced stress PMID:33198745; null, systematic mutation set, visible light (400-700nm), sensitive to visible light induced stress; medium confidence PMID:33198745
- OLA1: null, systematic mutation set, visible light (400-700nm), sensitive to visible light induced stress; high confidence PMID:33198745
- OPI8: null, systematic mutation set, visible light (400-700nm), sensitive to visible light induced stress; high confidence PMID:33198745
- OSH6: null, systematic mutation set, visible light (400-700nm), sensitive to visible light induced stress; high confidence PMID:33198745
- OSW1: null, systematic mutation set, visible light (400-700nm), sensitive to visible light induced stress; high confidence PMID:33198745
- OXP1: null, systematic mutation set, visible light (400-700nm), sensitive to visible light induced stress; high confidence PMID:33198745
- PAC1: null, systematic mutation set, visible light (400-700nm), sensitive to visible light induced stress; high confidence PMID:33198745
- PAC10: null, systematic mutation set, visible light (400-700nm), sensitive to visible light induced stress; medium confidence PMID:33198745
- PAM17: null, systematic mutation set, visible light (400-700nm), sensitive to visible light induced stress; high confidence PMID:33198745
- PAP2: null, systematic mutation set, visible light (400-700nm), sensitive to visible light induced stress; medium confidence PMID:33198745
- PAU8: null, systematic mutation set, visible light (400-700nm), sensitive to visible light induced stress; high confidence PMID:33198745
- PBS2: null, homozygous diploid, visible light (400-700nm), validated most sensitive to visible light induced stress PMID:33198745
- PCL8: null, systematic mutation set, visible light (400-700nm), sensitive to visible light induced stress; high confidence PMID:33198745
- PEP12 (SNAP receptor PEP12): null, systematic mutation set, visible light (400-700nm), sensitive to visible light induced stress; medium confidence PMID:33198745
- PEX34: null, systematic mutation set, visible light (400-700nm), sensitive to visible light induced stress; high confidence PMID:33198745
- PFD1: null, systematic mutation set, visible light (400-700nm), sensitive to visible light induced stress; high confidence PMID:33198745
- PFF1 (Pff1p): null, systematic mutation set, visible light (400-700nm), sensitive to visible light induced stress; high confidence PMID:33198745
- PFK27: null, systematic mutation set, visible light (400-700nm), sensitive to visible light induced stress; medium confidence PMID:33198745
- PHO5: null, homozygous diploid, visible light (400-700nm), validated most sensitive to visible light induced stress PMID:33198745; null, systematic mutation set, visible light (400-700nm), sensitive to visible light induced stress; medium confidence PMID:33198745
- PIN4: null, systematic mutation set, visible light (400-700nm), sensitive to visible light induced stress; high confidence PMID:33198745
- POC4: null, systematic mutation set, visible light (400-700nm), sensitive to visible light induced stress; medium confidence PMID:33198745
- POP2: null, systematic mutation set, visible light (400-700nm), sensitive to visible light induced stress; medium confidence PMID:33198745
- POX1 (acyl-CoA oxidase): null, classical genetics, visible light (400-700nm), somewhat sensitive to visible light induced stress PMID:33198745
- PRE9: null, systematic mutation set, visible light (400-700nm), sensitive to visible light induced stress; high confidence PMID:33198745
- PRR1: null, systematic mutation set, visible light (400-700nm), sensitive to visible light induced stress; high confidence PMID:33198745
- PSK2: null, systematic mutation set, visible light (400-700nm), sensitive to visible light induced stress; high confidence PMID:33198745
- PTH2: null, systematic mutation set, visible light (400-700nm), sensitive to visible light induced stress; high confidence PMID:33198745
- PUS7: null, systematic mutation set, visible light (400-700nm), sensitive to visible light induced stress; high confidence PMID:33198745
- QDR3: null, systematic mutation set, visible light (400-700nm), sensitive to visible light induced stress; high confidence PMID:33198745
- RAD18: null, systematic mutation set, visible light (400-700nm), sensitive to visible light induced stress; medium confidence PMID:33198745
- RAD2: null, systematic mutation set, visible light (400-700nm), sensitive to visible light induced stress; medium confidence PMID:33198745
- RAD30: null, homozygous diploid, visible light (400-700nm), validated most sensitive to visible light induced stress PMID:33198745
- RAD5: null, systematic mutation set, visible light (400-700nm), sensitive to visible light induced stress; high confidence PMID:33198745
- RAS2: activation, classical genetics, visible light (400-700nm), very sensitive to visible light induced stress PMID:33198745
- RAV1: null, homozygous diploid, visible light (400-700nm), validated most sensitive to visible light induced stress PMID:33198745; null, systematic mutation set, visible light (400-700nm), sensitive to visible light induced stress; medium confidence PMID:33198745
- RBG1: null, systematic mutation set, visible light (400-700nm), sensitive to visible light induced stress; high confidence PMID:33198745
- RCM1: null, systematic mutation set, visible light (400-700nm), sensitive to visible light induced stress; medium confidence PMID:33198745
- RCO1: null, systematic mutation set, visible light (400-700nm), sensitive to visible light induced stress; medium confidence PMID:33198745
- RDH54: null, systematic mutation set, visible light (400-700nm), sensitive to visible light induced stress; high confidence PMID:33198745
- REG2: null, systematic mutation set, visible light (400-700nm), sensitive to visible light induced stress; high confidence PMID:33198745
- REI1: null, systematic mutation set, visible light (400-700nm), sensitive to visible light induced stress; high confidence PMID:33198745
- REV7: null, systematic mutation set, visible light (400-700nm), sensitive to visible light induced stress; medium confidence PMID:33198745
- RFX1: null, homozygous diploid, visible light (400-700nm), validated most sensitive to visible light induced stress PMID:33198745; null, systematic mutation set, visible light (400-700nm), sensitive to visible light induced stress; medium confidence PMID:33198745
- RGL1: null, systematic mutation set, visible light (400-700nm), sensitive to visible light induced stress; high confidence PMID:33198745
- RHO4: null, systematic mutation set, visible light (400-700nm), sensitive to visible light induced stress; high confidence PMID:33198745
- RIC1: null, systematic mutation set, visible light (400-700nm), sensitive to visible light induced stress; medium confidence PMID:33198745
- RIM21: null, systematic mutation set, visible light (400-700nm), sensitive to visible light induced stress; medium confidence PMID:33198745
- RIM9: null, systematic mutation set, visible light (400-700nm), sensitive to visible light induced stress; medium confidence PMID:33198745
- RMD5: null, systematic mutation set, visible light (400-700nm), sensitive to visible light induced stress; medium confidence PMID:33198745
- ROD1: null, systematic mutation set, visible light (400-700nm), sensitive to visible light induced stress; medium confidence PMID:33198745
- ROQ1: null, homozygous diploid, visible light (400-700nm), validated most sensitive to visible light induced stress PMID:33198745; null, systematic mutation set, visible light (400-700nm), sensitive to visible light induced stress; medium confidence PMID:33198745
- RPE1: null, homozygous diploid, visible light (400-700nm), validated most sensitive to visible light induced stress PMID:33198745; null, systematic mutation set, visible light (400-700nm), sensitive to visible light induced stress; high confidence PMID:33198745
- RPL12A: null, systematic mutation set, visible light (400-700nm), sensitive to visible light induced stress; medium confidence PMID:33198745
- RPL12B: null, systematic mutation set, visible light (400-700nm), sensitive to visible light induced stress; medium confidence PMID:33198745
- RPL14A: null, systematic mutation set, visible light (400-700nm), sensitive to visible light induced stress; high confidence PMID:33198745
- RPL16B: null, systematic mutation set, visible light (400-700nm), sensitive to visible light induced stress; medium confidence PMID:33198745
- RPL21B: null, systematic mutation set, visible light (400-700nm), sensitive to visible light induced stress; medium confidence PMID:33198745
- RPL27A: null, systematic mutation set, visible light (400-700nm), sensitive to visible light induced stress; medium confidence PMID:33198745
- RPL2B: null, systematic mutation set, visible light (400-700nm), sensitive to visible light induced stress; medium confidence PMID:33198745
- RPL31B: null, systematic mutation set, visible light (400-700nm), sensitive to visible light induced stress; medium confidence PMID:33198745
- RPL41B: null, systematic mutation set, visible light (400-700nm), sensitive to visible light induced stress; high confidence PMID:33198745
- RPL8A: null, systematic mutation set, visible light (400-700nm), sensitive to visible light induced stress; high confidence PMID:33198745
- RPL8B: null, systematic mutation set, visible light (400-700nm), sensitive to visible light induced stress; high confidence PMID:33198745
- RPN4: null, homozygous diploid, visible light (400-700nm), validated most sensitive to visible light induced stress PMID:33198745; null, systematic mutation set, visible light (400-700nm), sensitive to visible light induced stress; medium confidence PMID:33198745
- RPP1A: null, systematic mutation set, visible light (400-700nm), sensitive to visible light induced stress; medium confidence PMID:33198745
- RPP1B: null, systematic mutation set, visible light (400-700nm), sensitive to visible light induced stress; high confidence PMID:33198745
- RPS11B: null, homozygous diploid, visible light (400-700nm), validated most sensitive to visible light induced stress PMID:33198745; null, systematic mutation set, visible light (400-700nm), sensitive to visible light induced stress; high confidence PMID:33198745
- RPS14A: null, systematic mutation set, visible light (400-700nm), sensitive to visible light induced stress; high confidence PMID:33198745
- RPS18A: null, systematic mutation set, visible light (400-700nm), sensitive to visible light induced stress; medium confidence PMID:33198745
- RPS19B: null, systematic mutation set, visible light (400-700nm), sensitive to visible light induced stress; medium confidence PMID:33198745
- RPS21A: null, systematic mutation set, visible light (400-700nm), sensitive to visible light induced stress; high confidence PMID:33198745
- RPS21B: null, homozygous diploid, visible light (400-700nm), validated most sensitive to visible light induced stress PMID:33198745; null, systematic mutation set, visible light (400-700nm), sensitive to visible light induced stress; medium confidence PMID:33198745
- RPS22B: null, systematic mutation set, visible light (400-700nm), sensitive to visible light induced stress; medium confidence PMID:33198745
- RPS25B: null, systematic mutation set, visible light (400-700nm), sensitive to visible light induced stress; medium confidence PMID:33198745
- RPS28B: null, systematic mutation set, visible light (400-700nm), sensitive to visible light induced stress; medium confidence PMID:33198745
- RPS30A: null, systematic mutation set, visible light (400-700nm), sensitive to visible light induced stress; medium confidence PMID:33198745
- RPS4A: null, systematic mutation set, visible light (400-700nm), sensitive to visible light induced stress; high confidence PMID:33198745
- RPS4B (40S ribosomal protein eS4 RPS4B): null, systematic mutation set, visible light (400-700nm), sensitive to visible light induced stress; high confidence PMID:33198745
- RPS7A: null, systematic mutation set, visible light (400-700nm), sensitive to visible light induced stress; medium confidence PMID:33198745
- RPS8A: null, systematic mutation set, visible light (400-700nm), sensitive to visible light induced stress; high confidence PMID:33198745
- RPS9B: null, systematic mutation set, visible light (400-700nm), sensitive to visible light induced stress; high confidence PMID:33198745
- RQC2: null, systematic mutation set, visible light (400-700nm), sensitive to visible light induced stress; medium confidence PMID:33198745
- RRN10: null, systematic mutation set, visible light (400-700nm), sensitive to visible light induced stress; high confidence PMID:33198745
- RRT1: null, systematic mutation set, visible light (400-700nm), sensitive to visible light induced stress; high confidence PMID:33198745
- RRT12: null, systematic mutation set, visible light (400-700nm), sensitive to visible light induced stress; high confidence PMID:33198745
- RRT2: null, homozygous diploid, visible light (400-700nm), validated most sensitive to visible light induced stress PMID:33198745; null, systematic mutation set, visible light (400-700nm), sensitive to visible light induced stress; high confidence PMID:33198745
- RTC2: null, systematic mutation set, visible light (400-700nm), sensitive to visible light induced stress; high confidence PMID:33198745
- RTF1: null, systematic mutation set, visible light (400-700nm), sensitive to visible light induced stress; medium confidence PMID:33198745
- RTK1: null, systematic mutation set, visible light (400-700nm), sensitive to visible light induced stress; medium confidence PMID:33198745
- RUP1: null, systematic mutation set, visible light (400-700nm), sensitive to visible light induced stress; medium confidence PMID:33198745
- RVS161: null, systematic mutation set, visible light (400-700nm), sensitive to visible light induced stress; medium confidence PMID:33198745
- SAC1: null, systematic mutation set, visible light (400-700nm), sensitive to visible light induced stress; high confidence PMID:33198745
- SAM37: null, systematic mutation set, visible light (400-700nm), sensitive to visible light induced stress; medium confidence PMID:33198745
- SAP190 (Sap190p): null, systematic mutation set, visible light (400-700nm), sensitive to visible light induced stress; high confidence PMID:33198745
- SCD6: null, systematic mutation set, visible light (400-700nm), sensitive to visible light induced stress; high confidence PMID:33198745
- SCP1: null, systematic mutation set, visible light (400-700nm), sensitive to visible light induced stress; high confidence PMID:33198745
- SCP160: null, systematic mutation set, visible light (400-700nm), sensitive to visible light induced stress; high confidence PMID:33198745
- SCS7: null, systematic mutation set, visible light (400-700nm), sensitive to visible light induced stress; medium confidence PMID:33198745
- SDP1: null, systematic mutation set, visible light (400-700nm), sensitive to visible light induced stress; medium confidence PMID:33198745
- SEC72: null, systematic mutation set, visible light (400-700nm), sensitive to visible light induced stress; medium confidence PMID:33198745
- SET3: null, systematic mutation set, visible light (400-700nm), sensitive to visible light induced stress; high confidence PMID:33198745
- SFM1: null, systematic mutation set, visible light (400-700nm), sensitive to visible light induced stress; medium confidence PMID:33198745
- SGF11: null, systematic mutation set, visible light (400-700nm), sensitive to visible light induced stress; medium confidence PMID:33198745
- SHE2 (She2p): null, systematic mutation set, visible light (400-700nm), sensitive to visible light induced stress; high confidence PMID:33198745
- SIF2: null, systematic mutation set, visible light (400-700nm), sensitive to visible light induced stress; high confidence PMID:33198745
- SIM1: null, systematic mutation set, visible light (400-700nm), sensitive to visible light induced stress; medium confidence PMID:33198745
- SIP3: null, systematic mutation set, visible light (400-700nm), sensitive to visible light induced stress; medium confidence PMID:33198745
- SIR4: null, systematic mutation set, visible light (400-700nm), sensitive to visible light induced stress; medium confidence PMID:33198745
- SIT4: null, systematic mutation set, visible light (400-700nm), sensitive to visible light induced stress; medium confidence PMID:33198745
